# Inh L1-3 VIP CHRNA2 - Brain

Organism: Homo sapiens
Source: Enrichr library HuBMAP ASCTplusB augmented 2022
Set type: marker genes of a cell type
Resource: https://hubmapconsortium.github.io/ccf-asct-reporter/

Genes (103):
TLCD5, SCAI, KCTD6, RSPH3, AGBL3, FANK1, LETM2, GPRASP3, LOC105373642, FAM151B, A2ML1, ZNF843, SSBP2, ZNF583, GPR63, KBTBD3, PXYLP1, ICA1L, KLF8, ZNF470, ANKRD45, SPAG16, GIN1, ZNF519, CDKL3,
HACE1, LRRC34, ZNF382, PSTK, DZIP3, FBXL2, PCDHA10, ACADL, DTWD1, FBXO36, DNAL1, PPIL6, MYO9A, CARF, ZNF273, PIAS2, TSGA10, ANKRD6, RP11-848P1.9, KRABD5, C2orf15, SENP8, RUFY2, EYA4, MINDY2,
PPP1R1C, FAM171B, AK9, TTC7B, AKAP19, MMAA, NCOA1, MBD5, PIK3C3, PTPN4, FAM47E, SH3YL1, TBCK, GRAMD1C, ABI2, PRDM5, ATP6AP1L, SLC30A4, TMEM106B, BCLAF3, AMN1, AC024560.3, AP4S1, AFG1L, IFT38,
USP46, TOGARAM1, PDE4DIP, SUGT1, KCTD1, RNF115, RAB3IP, MDH1B, SEC14L6, GAREM1, RALGAPA1, FGGY, VN1R1, CDHR3, PNPLA4, DMAC2L, GRK4, CFAP221, DNAJC28, ZNF429, HYCC2, ZFP14, SPATA7, LRRC49, SRSF12,
SLC4A8, FBXO16, ZNF396
